Organism: Homo sapiens
Source: Probes & Drugs

Targets (6):
- AMPC: biochemical pActivity 5.55
- KMT2A (lysine methyltransferase 2A): biochemical pActivity 4.55
- MEN1 (menin 1): biochemical pActivity 4.55
- RPL7 (ribosomal protein L7): inhibitor; drug target
- TGR: biochemical pActivity 6.6
- TKT (transketolase): substrate

Compound: valaciclovir
